Organism: Homo sapiens
Source: miEAA, miRTarBase mature

microRNAs (96):
- hsa-miR-3621
- hsa-miR-5196-3p
- hsa-miR-1470
- hsa-miR-15a-5p
- hsa-miR-4736
- hsa-miR-6846-5p
- hsa-miR-4722-5p
- hsa-miR-195-5p
- hsa-miR-6731-5p
- hsa-miR-6749-3p
- hsa-miR-6881-3p
- hsa-miR-4436b-3p
- hsa-miR-3173-3p
- hsa-miR-6868-5p
- hsa-miR-185-3p
- hsa-miR-7156-3p
- hsa-miR-8085
- hsa-miR-4756-3p
- hsa-miR-3943
- hsa-miR-6810-3p
- hsa-miR-660-3p
- hsa-miR-1306-5p
- hsa-miR-4492
- hsa-miR-762
- hsa-miR-4524a-3p
- hsa-miR-3919
- hsa-miR-421
- hsa-miR-3944-5p
- hsa-miR-4446-3p
- hsa-miR-6801-3p
- hsa-miR-1343-5p
- hsa-miR-6798-5p
- hsa-miR-6825-5p
- hsa-miR-185-5p
- hsa-miR-4644
- hsa-miR-140-3p
- hsa-miR-6721-5p
- hsa-miR-4498
- hsa-miR-519a-3p
- hsa-miR-1207-5p
- hsa-miR-6879-5p
- hsa-miR-4725-5p
- hsa-miR-6735-5p
- hsa-miR-3175
- hsa-miR-3150a-3p
- hsa-miR-7843-5p
- hsa-miR-939-5p
- hsa-miR-130b-5p
- hsa-miR-4695-5p
- hsa-miR-6823-5p
- hsa-miR-4721
- hsa-miR-4771
- hsa-miR-130b-3p
- hsa-miR-5193
- hsa-miR-6848-5p
- hsa-miR-143-5p
- hsa-miR-1273h-3p
- hsa-miR-34a-5p
- hsa-miR-15b-5p
- hsa-miR-4779
- hsa-miR-3127-5p
- hsa-miR-624-3p
- hsa-miR-4524b-3p
- hsa-miR-1184
- hsa-miR-331-3p
- hsa-miR-16-5p
- hsa-miR-5011-3p
- hsa-miR-4667-3p
- hsa-miR-5001-5p
- hsa-miR-18a-3p
- hsa-miR-3166
- hsa-miR-4306
- hsa-miR-4763-3p
- hsa-miR-6805-5p
- hsa-miR-10b-5p
- hsa-miR-6891-5p
- hsa-miR-4286
- hsa-miR-4650-5p
- hsa-miR-4469
- hsa-miR-3679-3p
- hsa-miR-877-3p
- hsa-miR-4632-5p
- hsa-miR-6829-5p
- hsa-miR-124-3p
- hsa-miR-1909-3p
- hsa-miR-7150
- hsa-miR-493-3p
- hsa-miR-10a-5p
- hsa-miR-6763-5p
- hsa-miR-31-5p
- hsa-miR-342-5p
- hsa-miR-2355-5p
- hsa-miR-6722-3p
- hsa-miR-1182
- hsa-miR-519b-3p
- hsa-miR-519c-3p

microRNA set: TMEM109
